microRNA set: NONHSAG010516
Species: Homo sapiens
Database: miEAA, NPInter mature

microRNAs (16):
- hsa-miR-193b-3p
- hsa-miR-6884-5p
- hsa-miR-200b-5p
- hsa-miR-200c-3p
- hsa-miR-204-3p
- hsa-miR-429
- hsa-miR-4262
- hsa-miR-485-3p
- hsa-miR-374b-3p
- hsa-miR-132-3p
- hsa-miR-127-5p
- hsa-miR-211-3p
- hsa-miR-181b-3p
- hsa-miR-212-5p
- hsa-miR-374a-3p
- hsa-miR-543
